Endothelial cells, Embryos
Mus musculus, singleCellBase

Papers: A single-cell molecular map of Mouse gastrulation and early organogenesis | Molecular recording of mammalian embryogenesis | The molecular anatomy of mammalian upper lip and primary palate fusion at single cell resolution | Adult bone marrow progenitors become decidual cells and contribute to embryo implantation and pregnancy | Erythromyeloid progenitors give rise to a population of osteoclasts that contribute to bone homeostasis and repair
Tissue: Embryos

Markers, PMID 30787436 (3):
Anxa5, Cdh5, Pccam1

Markers, PMID 31086336 (2):
Foxa2, Sox17

Markers, PMID 31118233 (3):
- Cdh5 (cadherin 5)
- Hapln1 (hyaluronan and proteoglycan link protein 1)
- Cldn5 (claudin 5)

Markers, PMID 31118233 (3):
- Cdh5 (cadherin 5)
- Cldn5 (claudin 5)
- Hapln1 (hyaluronan and proteoglycan link protein 1)

Markers, PMID 31513564 (4):
Cdh5, Egfl7, Flt1, Pecam1

Markers, PMID 31907410 (2):
- Pecam1 (platelet/endothelial cell adhesion molecule 1)
- Cdh5 (cadherin 5)

Markers, PMID 31907410 (2):
Cdh5 Pecam1

Markers, PMID 32427842 (1):
Plvap
